Organism: Homo sapiens
Source: KEA3, prePPI library
Content: binding partners predicted by PrePPI

Interacting proteins (347):
ABI1, ABL1, ABL2, ACBD5, AKT1, AKT2, AKT3, ANKRD28, ANKRD49, ANLN, ARAF, ASAP1, ATM, AURKA, AURKB, BARD1, BMPR1A, BMX, BRAF, BRCA1, BUB1, BUB1B, CALU, CAMK1, CAMK1D,
CAMK2A, CAMK2D, CAMKK1, CAMKK2, CASK, CCNA2, CCNB1, CCNB2, CCNC, CCND1, CCND3, CCNE1, CCNE2, CCNF, CCNT1, CCNY, CCNYL1, CDC25C, CDC6, CDC7, CDCA2, CDK1, CDK10, CDK11A, CDK11B,
CDK12, CDK13, CDK14, CDK16, CDK18, CDK2, CDK4, CDK5R1, CDK6, CDK7, CDK8, CEP85, CHEK1, CHEK2, CHUK, CILK1, CIP2A, CIT, CKAP2, CKAP2L, CKS1B, CLSPN, CPAP, CSK, CSNK1A1,
CSNK1D, CSNK1E, CSNK1G1, CSNK2A1, CSNK2A2, CSNK2A3, DAPK1, DAPK3, DCLK1, DEPDC1B, DERL2, DIAPH3, DTL, DYNLT1, DYRK1A, DYRK4, ECT2, EFCAB7, EGFR, EIF2AK1, EIF2AK2, EIF2AK3, EIF2S1, ELAVL1, EP300,
EPB41L5, FASTKD5, FBXO43, FEM1C, FER, FES, FIGNL1, FYN, GABPB1, GRK2, GRK5, GRK6, GSK3B, HACE1, HIPK3, HMGXB4, HSP90AB1, HSPA4, IBTK, IKBKB, IKBKE, ILK, INSR, INTS2, INVS,
IRAK1, IRAK2, ITK, ITPRID2, JAK2, KALRN, KIT, KNTC1, KSR1, LATS1, LATS2, LIMK1, LIMK2, LMNA, LRRK1, LYN, MAK, MAP2K1, MAP2K5, MAP2K7, MAP3K1, MAP3K10, MAP3K11, MAP3K12, MAP3K13,
MAP3K14, MAP3K2, MAP3K20, MAP3K21, MAP3K3, MAP3K4, MAP3K5, MAP3K6, MAP3K7, MAP3K8, MAP3K9, MAP4K1, MAP4K2, MAP4K3, MAP4K5, MAPK1, MAPK14, MAPK6, MAPK7, MAPK8, MAPKAPK3, MAPKAPK5, MAPRE1, MARK1, MARK2,
MARK3, MARK4, MAST1, MAST2, MAST3, MATK, MED26, MELK, MIER3, MIS18BP1, MKI67, MRE11, MRPL2, MTFR2, MYLK, MYLK2, NBN, NDUFA9, NEDD1, NEK11, NEK2, NEK3, NEK4, NEK6, NEK8,
NEK9, NLK, NRBP1, NRK, NUAK1, NUAK2, NUP35, OXSR1, PAICS, PAK1, PAK2, PAK3, PAK4, PBK, PDPK1, PFAS, PHAF1, PHKG2, PIK3R4, PIM1, PKMYT1, PKN1, PKN2, PKN3, PLEKHA7,
PLEKHA8, PLK1, PLK3, PLK4, POLQ, PPFIA1, PRKAA1, PRKAA2, PRKACA, PRKACB, PRKAR2A, PRKCA, PRKCB, PRKCD, PRKCE, PRKCI, PRKCQ, PRKCZ, PRKD1, PRKD2, PRKD3, PRKG1, PRKG2, PRKX, PRP4K,
PRR11, PSKH2, PTK6, PTK7, PTPN11, R3HDM1, RAD23B, RAF1, RBL1, RCOR1, RIPK1, RIPK2, RIPK3, ROCK1, RPS6KA1, RPS6KA2, RPS6KA3, RPS6KA4, RPS6KA5, RPS6KA6, RPS6KB1, RPS6KB2, RYK, SASS6, SCYL2,
SCYL3, SFN, SGK1, SGK3, SIK1, SIK3, SLC1A5, SLC25A24, SLF1, SLK, SMC2, SNRK, SPAG5, SRC, SRPK1, SRPK2, STAT1, STIL, STK11, STK17A, STK24, STK25, STK26, STK3, STK32C,
STK35, STK38L, STK39, STK4, SYK, TAF5, TAOK3, TAP2, TARS1, TASOR2, TBK1, TEC, TELO2, TESK1, TGFBR1, TGFBR2, TK1, TLK1, TLK2, TMEM263, TOP2A, TRAF6, TRIB1, TRIB2, TRIB3,
TRIM28, TSSK1B, TSSK2, TSSK4, TSSK6, TTK, UBN1, ULK1, ULK2, ULK4, USP39, VRK1, VRK2, WEE1, WNK2, YES1, YWHAB, YWHAE, YWHAG, YWHAH, YWHAQ, YWHAZ

Kinase: MASTL (microtubule associated serine/threonine kinase like)
